Organism: Rattus norvegicus
Source: Gene Ontology annotations
Aspect: cellular component
Evidence codes: IEA electronic annotation

Genes annotated directly (1):
- Col20a1: part of, IEA

GO term: collagen type XX trimer
A collagen homotrimer of alpha1(XX) chains.
Identifier: GO:1990319
Parent terms: is a FACIT collagen trimer
